Set: IGA GLOMERULONEPHRITIS
Species: Homo sapiens
Database: Enrichr library Jensen DISEASES Experimental 2025
Set type: genes associated with a disease
Resource: http://diseases.jensenlab.org/

Genes (138):
ACCS, ACCSL, ADAMTSL5, AGPAT5, AP5B1, ATP1B2, ATXN1L, BTNL2, CARD9, CCDC187, CCR6, CD28, CD68, CFH, CFHR3, CFL1, COL11A2, COX6A2, CTSW, CXCL1, CXCL6, DEFA1, DEFA1B, DEFA3, DEFA4,
DEFA5, DEFA6, DEFB1, DHODH, DNLZ, DUSP22, EFEMP2, EIF4A1, ENTR1, EXT2, FCAR, FCRL2, FCRL3, FCRL4, FCRL5, FIBP, FXR2, GPSM1, HLA-A, HLA-DMB, HLA-DOA, HLA-DOB, HLA-DPA1, HLA-DPB1, HLA-DQA1,
HLA-DQA2, HLA-DQB2, HLA-DRA, HLA-DRB1, HLA-DRB5, HORMAD2, HP, HPR, HSD17B8, INPP5E, IRF8, IST1, ITGAD, ITGAM, ITGAX, JMJD1C, KAT5, KCNT2, KIR2DL4, KIR3DL1, KIR3DL2, LYN, MBD3, MEX3D, MPDU1,
MPRIP, MRPS18A, MTMR3, MUS81, NCR1, NLRP2, NLRP7, ODF1, OVOL1, PAPOLG, PF4V1, PKD1L3, PLK5, PMPCA, POLR1C, POLR2A, PPIF, PPP1R11, PSMB8, PSMB9, PUS10, RAPH1, REEP3, REL, RING1,
RNASEH2C, RNASET2, RNF39, RPL39L, RREB1, RXRB, SAT2, SEC16A, SENP3, SHBG, SLC35G6, SLC39A7, SNAPC4, SNX32, SOX15, SSR1, ST6GAL1, TAP1, TAP2, TCF3, TNFRSF13B, TNFSF12, TNFSF13, TNFSF15, TNFSF4,
TNFSF8, TP53, TSBP1, TXNL4B, UQCR11, VAV3, WRAP53, XKR5, ZBTB4, ZCCHC24, ZMIZ1, ZNF821, ZNF843
